Organism: Homo sapiens
Source: miEAA, miRBase Cluster precursor

microRNAs (2):
hsa-mir-101-1, hsa-mir-3671

microRNA set: chr1 65057755 65058508
